Organism: Homo sapiens
Source: Harmonizome dataset HMDB Metabolites of Enzymes
Set type: metabolite
Association: protein-metabolite associations by manual literature curation
Measurement: association by literature curation

Genes (34):
APOA1 LIPG MOGAT3 CETP PNLIPRP2 APOA4 SLC27A1 LIPA MTTP APOA5 PNLIP PNLIPRP1 PNPLA4 PLB1 LPL PNPLA3 APOC3 DGAT1 MOGAT2 CPT2 CD36 CPT1B DGAT2 APOB LIPF
MOGAT1 P4HB CPT1A LIPC CEL MGLL APOE LIPE CES1

Gene list: TG(16:0/18:3(9Z,12Z,15Z)/24:1(15Z))
Link: http://www.hmdb.ca/metabolites/HMDB44485
